# nhek

Organism: Homo sapiens
Source: Harmonizome dataset GeneRIF Biological Term Annotations
Set type: biological term
Association: gene-biological term associations from literature-supported statements describing functions of genes
Measurement: association by literature curation

Genes (9):
TLR2 PTPN1 DUOX1 AQP3 ARNT TLR4 DEFB1 SIRT1 STAT6
